biphenyl catabolic process
Mus musculus, Gene Ontology annotations

The chemical reactions and pathways resulting in the breakdown of biphenyl, a toxic aromatic hydrocarbon used as a heat transfer agent, as a fungistat in packaging citrus fruits and in plant disease control. Biphenyl can be chlorinated with 1-10 chlorine molecules to form polychlorinated biphenyls (PCBs).

Identifier: GO:0070980
Synonyms: biphenyl breakdown; biphenyl catabolism; biphenyl degradation
Parent terms: is a biphenyl metabolic process; is a xenobiotic catabolic process
Aspect: biological process
Evidence codes: ISO sequence orthology

Genes annotated directly (2):
- Ugt1a1 (UDP glucuronosyltransferase 1 family, polypeptide A1): involved in, ISO
- Ugt2b1 (UDP glucuronosyltransferase 2 family, polypeptide B1): involved in, ISO
